# PMC2752141-NIHMS113593-supplement-7.xls-Expression Mining Data-Tabel S1 A List Of Highly Expressed Genes In MSO-Cells 5 Folds Relative To MSC-WT Cells MSC

Organism: Homo sapiens
Source: Enrichr library Rummagene transcription factors
Set type: gene sets mined from supplementary tables of open-access papers
Resource: https://rummagene.com/

Genes (83):
MGST1, SMCHD1, MPP7, KIF6, MICU1, CERT1, AKAP9, GSTT2B, PSG8, FKBP1C, KCNN2, DYM, BTBD3, PSG9, MMP1, CAMK2D, TIMP3, RBM33, EREG, IGF2BP3, PAX3, USP45, CDR2, DST, CEACAM4,
PMS1, BMPER, PSG7, CHAF1A, KIF21A, ASTN2, ASPH, TRHDE, CRACD, MKNK1, MIER3, MACF1, CNOT2, FOXL2, GRIK2, CEACAM6, FBXL22, TMEM116, FKBP1A, PSG6, PGBD5, TAC1, CEACAM3, CEACAM5, CYCS,
HNRNPD, SFRP2, TFAP2A, SOST, PSG4, THSD4, TNKS, IGFBP2, PSG3, CEACAM7, AP1G2, COMMD10, VPS53, USP12, SSTR2, S100A4, CEACAM1, ITGA7, CCDC38, RICTOR, EPB41L3, CHIC1, SLC14A1, GSTT2, ITGB1,
PSG1, FBXL7, FBXO7, CNTN5, SIAH1, KANSL1, NPTN, NAPEPLD

Study: PMC2752141
